Organism: Mus musculus
Source: miEAA, GO Annotations indirect mature

microRNAs (16):
- mmu-miR-466i-3p
- mmu-miR-466f-3p
- mmu-miR-467g
- mmu-miR-466e-3p
- mmu-miR-466m-3p
- mmu-miR-466c-3p
- mmu-miR-466p-3p
- mmu-miR-329-3p
- mmu-miR-466a-3p
- mmu-miR-466n-3p
- mmu-miR-466b-3p
- mmu-miR-466d-3p
- mmu-miR-466o-3p
- mmu-miR-297b-3p
- mmu-miR-1b-5p
- mmu-miR-362-3p

microRNA set: sweet taste receptor complex (GO:1903767)
